Gene list: ptpn9
Species: Homo sapiens
Database: Harmonizome dataset GeneRIF Biological Term Annotations
Description: protein tyrosine phosphatase, non-receptor type 9. The protein encoded by this gene is a member of the protein tyrosine phosphatase (PTP) family. PTPs are known to be signaling molecules that regulate a variety of cellular processes including cell growth, differentiation, mitotic cycle, and oncogenic transformation. This PTP contains an N-terminal domain that shares a significant similarity with yeast SEC14, which is a protein that has phosphatidylinositol transfer activity and is required for protein secretion through the Golgi complex in yeast. This PTP was found to be activated by polyphosphoinositide, and is thought to be involved in signaling events regulating phagocytosis. [provided by RefSeq, Jul 2008] (NCBI Entrez Gene Database, 5780)
Set type: biological term
Association: gene-biological term associations from literature-supported statements describing functions of genes
Measurement: association by literature curation

Genes (5):
EGFR, PTPN9, VEGFA, KDR, ERBB2
